# Glucose-6-Phosphate Translocase Deficiency

Organism: Rattus norvegicus
Source: Rat Genome Database disease ontology annotations
Evidence codes: ISO sequence orthology

Genes annotated directly (1):
- Slc37a4 (solute carrier family 37 member 4): ISO from ClinVar PMID:25741868

Identifier: DOID:9002258
Parent terms: is a glycogen storage disease I
